TG(16:1(9Z)/18:1(9Z)/18:1(9Z))[iso3]
Homo sapiens, Harmonizome dataset HMDB Metabolites of Enzymes

Link: http://www.hmdb.ca/metabolites/HMDB05438
Set type: metabolite
Association: protein-metabolite associations by manual literature curation
Measurement: association by literature curation

Genes (30):
- LIPC (lipase C, hepatic type)
- CEL (carboxyl ester lipase)
- GPAT3 (glycerol-3-phosphate acyltransferase 3)
- PNPLA4 (patatin like domain 4, phospholipase and triacylglycerol lipase)
- LIPF (lipase F, gastric type)
- PNPLA3 (patatin like domain 3, 1-acylglycerol-3-phosphate O-acyltransferase)
- MOGAT2 (monoacylglycerol O-acyltransferase 2)
- LIPE (lipase E, hormone sensitive type)
- PLIN4 (perilipin 4)
- LPL (lipoprotein lipase)
- CES1 (carboxylesterase 1)
- MGLL (monoglyceride lipase)
- PNLIPRP3 (pancreatic lipase related protein 3)
- APOC2 (apolipoprotein C2)
- PNLIPRP1 (pancreatic lipase related protein 1)
- MTTP (microsomal triglyceride transfer protein)
- DGAT1 (diacylglycerol O-acyltransferase 1)
- PNLIP (pancreatic lipase)
- LIPA (lipase A, lysosomal acid type)
- CPT2 (carnitine palmitoyltransferase 2)
- PNPLA2 (patatin like domain 2, triacylglycerol lipase)
- P4HB (prolyl 4-hydroxylase subunit beta)
- MOGAT3 (monoacylglycerol O-acyltransferase 3)
- CPT1B (carnitine palmitoyltransferase 1B)
- LIPG (lipase G, endothelial type)
- PNLIPRP2 (pancreatic lipase related protein 2 (gene/pseudogene))
- CPT1A (carnitine palmitoyltransferase 1A)
- PLB1 (phospholipase B1)
- MOGAT1 (monoacylglycerol O-acyltransferase 1)
- DGAT2 (diacylglycerol O-acyltransferase 2)
